Set: Human papillomavirus 123 transforming protein E7 (gene: E7)
Species: Homo sapiens
Database: Enrichr library Virus-Host PPI P-HIPSTer 2020
Set type: human proteins that interact, or are predicted to interact, with a virus or viral protein
Resource: http://phipster.org/

Genes (23):
- BRCA1 (BRCA1 DNA repair associated)
- VARS1 (valyl-tRNA synthetase 1)
- EZR (ezrin)
- ELAVL1 (ELAV like RNA binding protein 1)
- SQSTM1 (sequestosome 1)
- EGFR (epidermal growth factor receptor)
- MSN (moesin)
- STAT1 (signal transducer and activator of transcription 1)
- FN1 (fibronectin 1)
- SUMO2 (small ubiquitin like modifier 2)
- UBC (ubiquitin C)
- SRC (SRC proto-oncogene, non-receptor tyrosine kinase)
- SUMO1 (small ubiquitin like modifier 1)
- STAT3 (signal transducer and activator of transcription 3)
- RAD23B (RAD23 nucleotide excision repair protein B)
- UBD (ubiquitin like modifier D)
- DPPA5 (developmental pluripotency associated 5)
- PCBP2 (poly(rC) binding protein 2)
- CSNK2A1 (casein kinase 2 alpha 1)
- GRB2 (growth factor receptor bound protein 2)
- ADRB2 (adrenoceptor beta 2)
- SMAD3 (SMAD family member 3)
- VCAM1 (vascular cell adhesion molecule 1)
